Organism: Homo sapiens
Source: DISEASES (Jensen lab), knowledge channel; confidence from 1 to 5

Genes annotated directly (3):
- ABCB7 (ATP binding cassette subfamily B member 7): confidence 5, MedlinePlus
- ALAS2 (5'-aminolevulinate synthase 2): confidence 5, MedlinePlus
- TRNT1 (tRNA nucleotidyl transferase 1): confidence 5, MedlinePlus

Further genes annotated to more specific terms (1):
SLC40A1

Term: sideroblastic anemia
A microcytic anemia where the bone marrow produces ringed sideroblasts rather than healthy red blood cells (erythrocytes).
Identifier: DOID:8955
Synonyms: hypochromic anemia with iron loading; sideroblastic anemias
Parent terms: is a microcytic anemia; is a aplastic anemia; is a Refractory Anemia
Child terms with annotated genes: X-linked sideroblastic anemia with ataxia (1); sideroblastic anemia 1 (1); sideroblastic anemia with B-cell immunodeficiency, periodic fevers, and developmental delay (1); African iron overload (1)
